Organism: Canis lupus familiaris
Source: Gene Ontology annotations
Aspect: biological process
Evidence codes: IEA electronic annotation

Genes annotated directly (2):
- ATF2 (activating transcription factor 2): involved in, IEA
- GATA6 (GATA binding protein 6): involved in, IEA

GO term: positive regulation of cardiac muscle myoblast proliferation
Any process that activates or increases the frequency, rate or extent of cardiac muscle myoblast proliferation.
Identifier: GO:0110024
Parent terms: is a regulation of cardiac muscle myoblast proliferation; is a positive regulation of myoblast proliferation
Regulates: positively regulates cardiac muscle myoblast proliferation
